Transcription factor: ZNF770 (zinc finger protein 770)
Species: Homo sapiens
Database: ChEA3 tissue library, colon
Content: genes co-expressed with the factor in samples of this tissue

Co-expressed genes (300):
PDS5A, TOMM70, LRPPRC, ZMYM1, ZNF146, AHCTF1, UHMK1, SELENOI, EXOC5, IARS1, LRRC58, DDX21, NOC3L, CAND1, POLR2B, USP1, RFC1, UBE3C, TOPBP1, CFAP97, DCTN4, NUP205, IPO7, BCLAF1, TRIM33,
SMARCAD1, NEDD1, DCLRE1A, TNPO3, NUP133, SOCS7, UBA6, NUP160, LMBR1, PLEKHA8, PTPN11, CKAP5, TMED8, RBAK, RANBP2, THNSL1, TMPO, KIF11, NAA15, EPRS1, KNL1, ARPP19, CAPRIN1, GTF2H3, MTREX,
XPO5, BAZ1B, WDR36, ICE1, SMC3, VMA21, XPOT, KIAA1143, ATAD1, GMPS, TNPO1, ANAPC1, STT3B, ZBTB41, TPR, WAPL, EIF4B, ZNF12, DNM1L, TFAM, RBM27, NCAPD3, CENPF, SUPT16H, SNRNP48,
ATMIN, SBNO1, MAK16, FAM199X, TRIM37, INTS7, BLM, XRN2, PAFAH1B2, WDHD1, POLR2M, GPR180, AGGF1, TGS1, DESI2, FBXO45, NUP50, SMAD5, CLPX, ZZZ3, DHX9, MATR3, TASOR2, HAUS6, OPA1,
MTHFD2, GTF3C3, KIF14, TMX2P1, AQR, ECT2, CCT6A, ASPM, IARS2, DEK, CARNMT1, OSBPL8, GATC, XPO1, GEMIN5, CAMSAP1, RRP1B, RNF6, ZNF670, CBFB, ANKIB1, CSNK2A1, SRSF1, EIF2S3, RARS1,
TXLNG, NCBP1, SET, ZNF367, BLTP2, U2SURP, YME1L1, RYK, DIS3, MSH2, RRN3, SLBP, NUCKS1, GRSF1, CPNE3, HECTD1, THAP12, RBM12, DHX40, TXNRD3, PPAT, TCF20, CNOT7, SERBP1, UBE3A,
NUP98, NCAPG2, WDR3, BAG5, DNA2, RNMT, SUZ12, MAP3K7, CENPE, PHKA1, NAA50, RC3H2, ABCE1, RLIM, ZNF24, FANCM, EIF3E, NAA35, CUL4A, AP3M2, RPE, RP11-155G14.5, RIF1, XRCC5, ZNF664,
ARHGAP11A, CDC7, FBXO28, NFXL1, CDC40, SRPK1, EIF3A, SINHCAF, WDR43, ALKBH8, ZNF286A, NARS1, POLR1B, NUP58, YEATS4, CSE1L, ATP13A3, EEF1A1, FZD6, KIF21A, EIF2S1, MAPK1, KLHL23, STARD7, ZFP62,
TMEM33, ELP1, RBBP8, CKAP2, ETF1, IMPACT, PPP6R3, APPL1, RABEP1, IPO5, NAA25, TOP2B, CDCA7L, MIOS, MOB1B, FAN1, CNOT6, MIS18BP1, PPP4R2, SLC39A6, VPS41, SMARCC1, CEBPZ, PGAM5, CHEK1,
EXO1, MIB1, RPL7, CEP120, NIPA1, RAD50, KDM1A, WDCP, FAM20B, BRD7, MBLAC2, PDZD8, RSL24D1, UTP18, PCGF6, PAPOLA, EIF1AX, INTS2, OTUB2, FAM169A, GRPEL2, BTBD1, TRUB1, UBR1, POGK,
THUMPD3, CCT2, DENR, NUP43, SLC39A9, RACGAP1, KIF20B, MATCAP2, FKTN, HEATR1, ZFAND1, RBBP4, TPP2, STOX1, CENPI, ESYT2, MFN1, PSAT1, MTPN, NUP107, DDX50, RPRD1A, RPL4, SPAST, RAB3GAP2,
NKAPD1, CPD, GTF2F2, IDE, GAS2L3, HACD3, PLK4, HNRNPU, EEF2, PUS7, RPL7L1, SF3B3, GTF2I, UBA2, ANKRD61, AASDH, CDCA2, DLGAP5, FYTTD1, PAXIP1, SLC38A1, CDC27, NSD1, DDB1, PRKDC
